# mmu-miR-490-3p

Organism: Mus musculus
Source: Enrichr library TargetScan microRNA 2017
Set type: predicted targets of a microRNA
Resource: http://www.targetscan.org/

Genes (1916):
Tigit Hsd17b11 Prdm16 Pcbp2 Trmt1l Adcy6 Agps Tgoln2 Mapk9 Odf2l Kif3c Chtf8 Setbp1 Gstm5 Parvg Myo5a Cmtm4 Trerf1 Sema6d Tceanc Nmt1 Susd6 D130043K22Rik Mxi1 Mob4
Slc20a1 Fnbp1 Pfkfb2 Cnnm3 Rhpn2 Zfp770 C7ORF71 Inpp5f Prodh Gimap4 Scn9a Sap30l Sv2b Gnai3 Dkk3 Zfp692 Clec4f Phox2b Pcdh11x Fzd2 Disc1 Strbp Gbf1 Golm2 Bace2
Plekhg7-ps1 Ube2g2 Grin2a Sin3a Tmcc3 Trim9 BTN2A1 Naa38 Akt3 Myo5b Esr1 Slc35a4 Tyrp1 Prrg4 Cdk3 Klhl23 Tnip1 Map2k7 Coro1b Ivns1abp Ermn Mcts1 Zmiz1 Veph1 Gid8
Rfx5 Tubd1 Cab39 FUT10 Pgap3 Spats2 Shank2 Zbtb42 Pan3 Prr5l Tshz2 Pdzk1 Kcns1 Ppp1r16b RIMBP3C Nrg3 Dlst Ryr3 Pnma8b Slc22a3 Rufy3 Rrm2 Ttf2 Chm Camta1
C5ORF42 Nacc1 Gnb5 Mgat5b Cops7b Srd5a3 Vamp1 Ankef1 Syt4 Clstn1 Kbtbd12 Stt3a Wwc2 Alg9 Spata19 Ttc33 Slc1a3 Mybbp1a Pla2g2f Scrn2 Kalrn Slc46a2 Kbtbd13 Zfp319 Dynlt3
C21ORF62 Galnt10 Adgrg5 Fcho2 Slc6a7 Nnt Elavl1 Slc4a7 Acvrl1 Hnrnpa1 Cops2 Rbms3 Ccnd1 Prkaa2 Esyt3 Ptgs1 Cluh Pcdha12 Prdm12 Sh3bgrl Lhfpl2 Ptgr3 Sfswap Mob1b Gspt1
Shisal1 Pde7a Msi1 Ankrd52 Parg Tmod2 Pik3r1 Cav1 Hs3st4 Rnf24 Dapk2 Fxyd3 Ube2r2 Zfhx3 SLC35E2B Cd93 Ywhae Ptcd3 Rab3b Scarb2 Tnni1 Igf1r Gli2 Rnf144b Clvs1
Tmem106c Tspan11 Pebp1 Serac1 Nr1d2 Ccp110 Pdpk1 Calm1 Nek4 Zfp280c Pcdha4 Sftpa1 Slc22a1 Csnk1g3 Nufip2 Fads1 Dnm1l C11ORF57 Slc39a5 Tk1 Vps13c Bcat1 Ccsap Rpgrip1l Ptpa
Clstn2 Nanos1 Hunk Utp25 Selenoi Pdcd1lg2 ISY1-RAB43 Pcyt1b Kcnk10 Cyld Rab3gap2 Ccnd2 Lrrcc1 Dcaf7 Slc60a1 Kcnc1 Ercc6 Spcs3 Rbm12 Chd3 Ing4 Lrp11 Rragd Ldlr Kctd16
Itgax Dnhd1 Timp2 Olr1 Pi15 Rnf213 Papola Crk Flt4 Lcor Naa50 Polr3h Fam177a Nfam1 Fzd3 Lypd6 Lrtm2 Tmcc1 Fam217b Sema5a Eaf1 Gpd2 Ppm1h ZNF398 Rap2a
Angpt2 Zeb2 Pcdha9 APCDD1L Tgfa Mpl B4galt1 Ppara Fign Snx9 Ncoa7 Ell3 C3ORF62 Ihh Chrnb4 Nr2e1 Cep104 Fbxl2 Cacng2 Bmpr1b Aatk Slain2 Anxa6 Hepacam St7l
Mkln1 Rassf2 Lgsn Sytl5 Acer2 Nsd2 Parp9 Hemk1 N4bp2 Adgrf5 Socs6 Mthfr Cldn16 Dbndd1 KIAA1147 Htr2c Tnrc6b Pradc1 Frmd4a Elf5 Gca Cerk Klhl18 Slc38a10 Tmed10
Strn Zfp418 Lbh Sirpa Ncf1 Vdr Clic4 Clmn Ovol1 Uggt1 Ei24 Jmjd4 Rabif Rbbp5 Glipr1 Fzd5 Tmem150c P2ry13 Cacnb1 Fbxl6 Minpp1 Tm4sf4 Rnf11 Suco Adamts6
Adgra1 Dmxl2 Ggt7 Rasgef1a Adgrg6 Pou3f2 Sh3bgrl2 Pcsk2 Cysrt1 D630045J12Rik Pip5k1a Krtap3-1 Ppme1 Spred1 Serbp1 Tent5a Rnf111 Zfx Vps26b Pgap1 Esrp2 Tenm4 Dgkq Ralgapb Tmem207
Stc2 Gaa Bmp2k Afg1l Helz C1ORF21 Dok3 Pml Cx3cr1 Arhgef18 Gga1 Fam131b Sox11 Meltf Metap2 FPGT-TNNI3K Lamp2 Dennd5b Aak1 Tk2 Ccny Qki Pik3r5 Hmga2 Prkaa1
Itpkc Cimap3 Slc25a48 Mapk11 Ak4 Cds2 Wnk1 Ncald Fhip2a Pde12 Fen1 Atg12 Atxn1 Akirin2 Ppp1r13b Chic1 Mbd2 Ralbp1 Papolg Agap1 Hoxa13 ZNF395 Popdc2 Mab21l1 C1ORF198
Tet2 Sptlc2 Hs6st1 Klf12 Jade1 Sgpp1 Fam219a Runx1 Slc35e2 Nav1 Frmd6 Septin9 Zfp689 Ccr6 Tmem127 Vav2 Lnpep Crebrf Lhx6 Zfp641 Tex2 Fbxl16 Oxr1 Neurl1b Vamp2
Aacs Ube2z Igf1 Bcap29 Rhog Tsc1 Asf1a Mterf4 Cdk8 Mapre2 Anp32e Rasgrf1 Elac2 Mrpl35 Hexa Rbm27 PRR34 Aifm2 Pag1 Pappa Rnf222 Mtch1 Inhbb Katnal1 Cyp11a1 Napepld
Chrna9 Btaf1 Sbk1 Rrbp1 Tnpo2 Brd3 Arl6ip1 Samd12 Crmp1 Pcdha1 Kdm5a Hgf Ltbp2 Dagla Man1a Bcl11b Grip2 Fnip2 Gfi1 Epc2 Myo1h CBWD5 Nucb1 Trak2 Kcnip2
Ube2a Cops8 Rasal2 Zfp445 Nol12 Fbxo41 Ccs Pbrm1 Hnrnpa2b1 Ss18 Flg Arnt2 Cs Syde1 Abcb8 Gnal Bnip3l Fam53b Sox6 Tbc1d13 Cdk13 Acsl4 Creb3l2 Acvr2b Coro2b
Zfp618 Col23a1 Dnaja4 Ubn1 ALPP Churc1 Spats2l Snx6 Bend4 Irs1 Hs6st3 Moxd1 Maea Arf5 Dcp1b Phc2 Dtx4 Cbfa2t2 Ints6 Lrrc14 Septin2 Pdgfrb Bcl2l15 Nmt2 Bcl2l2
Zfp74 Tpm3 Ccm2l ZNF606 Med29 Bcl3 Ermap Parp1 Socs5 Mbd6 Htt Dmrt3 Nsd1 Incenp Zc3h12c Dicer1 Pitpnb Kif5c Zdhhc2 Hycc2 Txnrd1 PCDH11Y Cdc14b Ssr3 Entpd7
Epha4 Dmrtb1 Dact3 Arl5a Lamc2 Tppp Rcor1 Opa3 C16ORF82 Snrpd3 Syt12 Scn4b Ddx17 Arid4a Mmp24 C15ORF52 CXORF38 Klhl28 Rab14 Rhebl1 Pgbd5 Svip C22ORF46 Matn1 Mecp2
Ppp2r2c Fam174b Rbm14 Cibar1 Mtmr6 Ppfia4 Commd9 Stum Abhd15 Tmem106a Dlg2 Slc37a3 Neurod4 Cnnm1 Fut4 Casz1 Cds1 Elp5 Epm2aip1 Zdhhc3 Nr1i2 Fads2 Vcan Rprd1a Atp10d
Kctd12 Bmp3 Etv3 Mpped2 Calcrl Hoxb3 Dvl3 Tanc2 Morc3 Cic Mbtd1 Mcf2 Fkbp4 Cnpy1 Htra3 Wnt4 Rnf19a Slc35b4 Mmaa Brpf3 Rhbdl3 Cyth1 Chrna10 Amotl2 Adcy10
Dlc1 Szrd1 Fibp Kcnn3 Fut9 Dennd1a Scrt2 Rspo4 Tor1aip2 Unc13d Fbxl19 Pcdha7 Ppt2 Ttyh2 Ehd4 Btg1 Nras Stx1a Tub Cramp1 Esyt2 Sh3glb1 Mcu Scara5 Eda
Smap1 Zfp185 Kcmf1 Grm5 Abra Mnt Cdo1 Rnf138 Prkg2 Kif11 Cdk6 Klf13 Deptor Stmn4 Cdkn1c Prr3 Slc45a3 Hoxd13 Ctxn1 Lztfl1 Rundc3b Wnk3 Galnt14 Eif4ebp2 Pdlim3
Taf5 Nubpl Kctd18 Trim34a Rest Prpf4b Zfyve26 Adipor2 Nt5dc1 Afg2a Pafah1b2 Cacng4 Fem1c Ppp1r2 Ergic1 Gabpa Mat2b Map4k2 Xpo4 Eif5a Cobl Mgat1 Pi4k2a Prmt8 Tssk6
ZNF454 Gmnn Btbd3 Myzap Onecut2 Slc12a3 Tab3 Carnmt1 Rassf8 Vps37b Hoxa10 Trp53rkb Elfn2 C8ORF82 Tgfbr3 Prmt3 Hipk2 Slc6a4 Sytl4 Heg1 Rxrb Ninl Igf2bp2 ZNF565 Commd6
Sele Uba6 Taok1 Slc15a2 Hnmt Fkbp1a Cemip Zfyve21 Fam76a Akirin1 Maf Cebpa Shisa7 Ptgfrn Eya3 Alpk3 Pcsk6 Tmem215 Grsf1 Gnb2 Crat Nf1 Sp7 Cyth3 Txlnb
Pnma1 Fchsd2 Rbm41 Zfp24 Rgs6 Ark2c Grik3 Pkp2 Nt5dc3 Dusp26 Minar1 Insr Mpped1 Ajap1 Nup133 Kcne1 Foxn2 Piga Chst3 Fmnl3 Cdkl2 Pgp Rnps1 Mgrn1 Cdon
Ctdsp2 Tmem123 Tspear Cald1 Prpf40a Tead1 Baz2a Rab1b Sdc3 Gmfb Pcgf3 Ifne Triap1 Chd1 Ank Dph3 Atl2 PIH1D3 ZNF397 Abtb3 Mapk8ip3 Wdr47 Endod1 Notch2 Spag6
Hnrnpa3 Dll1 Fgf5 Otud3 Zfp740 Tbc1d14 Sgcd Hltf Arid5a Dnmt3a Spag9 Ppif Abhd2 Smc1a Atp6v0a2 Tenm1 Htr1f Jak2 Col1a2 Kpna4 Coa8 Strip1 C2ORF71 Gemin5 Cd300a
Slc27a4 Gdap1 Tjp2 Zbtb46 St8sia2 Nhs Myh15 Mif4gd Esrrb Dlx1 Mboat7 Zer1 Sln Kcnc3 Rap2b Tacc1 Acat1 Tigar C5ORF15 Ccnt2 Sit1 Smurf1 Tm2d2 Lrrtm3 Tpst1
Mvb12b Pcyox1 Atxn7l3 Hlf Ube2q1 Adamts5 Nprl3 Atf7 Usp31 Grm4 Kcnma1 Hnrnpr Ypel2 Snupn Atrx Glra4 Ptpn12 Fbxo45 Stk25 Cplx2 Sertad2 Ndufaf5 Afdn Ppp1cc Pcdhac2
Mef2d Mdfic Zbtb21 Gtf2e1 Naa15 Arf3 Man2a1 Arl6ip4 Zc3h6 Itch Spire1 Dsg2 Utf1 Stk35 Atosa Smad1 Dip2c Erp44 Ell2 Spmip8 Pign Sfmbt2 Timm22 Sft2d3 Krtap8-1
Slc2a4 Pfdn1 Tango2 Tfdp2 Pmp2 C3ORF52 Chst13 Nrarp Appl1 Srf Snrnp48 Zfp532 Akap12 Peak1 Rab11fip4 Pclo Sgsm1 CBWD3 Hmg20b Mief1 Zfyve1 Cnot7 Npr3 Pex19 Mchr1
Baiap2 Il17rd Ppp1r15b Ccdc88a Kcnq5 Nr2c2 Prrg1 Zswim1 Rmnd5a Glrx Zfp28 Pcdhac1 Abcc4 Atg4b Nfatc3 Wdr72 Phc3 Zfp652 Psd3 Csf3 Slc7a14 Hic2 Ssbp2 Ncaph2 Angel2
Cdh6 Cstf2t Kmt2c Kcnk13 Caln1 Avl9 Alkbh5 Ppil4 Chga Stx16 Stat2 Gclm Mfap3l Aktip Zfp341 Crb2 Slc31a1 Sox7 Cep85l Traf3ip3 Slc6a6 B3galnt1 Usp9x Pard6b Fan1
Shprh Pcdha3 Inpp5e Ubfd1 Coro1c Zfp36l1 Rasd2 Senp2 Nmnat2 Slc2a3 Actc1 Cfap263 C1ORF226 Aoc2 Themis Slc8a3 Fbxo46 Dhx34 Ell Tpm1 Sub1 Dyrk2 Ldb1 Msl2 Ptpn3
Zbtb33 Mapkbp1 Uqcrb Parp11 Gjd3 Kdm7a Bloc1s5 Dhcr24 Lgalsl Mgat4a Ptpn14 Sel1l Zbtb9 Lratd1 Runx2 Slc16a14 Bmf Ubxn2b Ahrr Cyp1a1 Clgn Col12a1 Cd164 Zxdc Cxcr6 Ptchd1
Tmem50b Ranbp2 Plekha2 Btbd9 Tmem135 Cdk14 Dhtkd1 Ppp6r3 Tubb4a Slc4a10 Dnali1 Gnb1l Cyth4 C10ORF76 Txnrd2 LINC00598 Amd1 Ncs1 Prr13 Paip2b Snx21 C3ORF58 Mertk Rnf167 Stag2
Ipo9 Ankfy1 Msn Atp6v0a1 Cldn10 Cftr Otof Alpi Mxra7 Trank1 Ier5l Timeless Dtx1 Kbtbd8 Srrm4 Krt80 Nek7 Poldip3 Btbd18 Uhmk1 Wnt2 Pde7b Hmg20a Cnr1 Itga10
Ube2d1 Eif2d Tprg1l Qtman Apbb1ip Sec14l2 Cast Camk2n1 Tollip Syt2 Ube2h Vma21 Atp1b1 Dennd4c Cldn11 Sipa1l3 Pole3 Il12b Klhdc7b Rrp7a Rps6ka3 Ablim1 Tmed7 Ldoc1 Sod3
ZNF169 Tubb3 Rap1gap2 Tgfbr1 Ivd Cenpv Stau2 Arhgap26 Papln Erc2 Mr1 Rab43 Patz1 Nop10 Tubb6 Scd1 Cyb5b Opcml Ypel4 Cttnbp2nl Hrh4 Fam13b Map3k8 Soat1 Sdhc
Npm1 Dgkg Atg14 Lrp4 Palb2 Vgll4 Rbfa Tmem106b Plcxd3 Dpp6 Tbc1d2b Camkk2 Rapgef5 Phlda1 Gatad1 Mtx3 Itprid2 Pcbp1 Gdap1l1 Atp2b3 Trim65 Ppargc1b Rnmt C6ORF89 Fndc8
Kif26a Rnase11 Usp53 Tet3 Cpeb3 Batf2 Atrnl1 Sarm1 Abl2 Rab17 Nat8l Zcchc14 Trak1 Prkci Rabl3 Ttc7b Pten Cdc42ep4 Nudt16 Cdk2ap1 Stard13 Zfp704 C1ORF27 Slc12a2 Rdh11
Tnfrsf1b Pcdha10 Wasl Spry4 Ppm1f Polr1f Phc1 Tmem151a Brsk2 Myo1d St13 Cenpu Sorl1 C2ORF69 Pdlim2 Ptprb Tmtc1 Csn2 Arf6 Paxip1 Pitx1 Rps6ka6 Pogk Pros1 Lzts1
Cdc37 Rad18 Lmod1 Lage3 Nadk2 Paqr3 Peli2 Apod Gabrg1 CBWD6 Iffo1 Samd5 Psmb11 Exd2 Fam135b Fastkd2 Neurog2 Api5 Mib1 Ccdc82 Plekha6 Mdga2 Cacna1h Zdhhc22 Frs2
Pax7 Ppfibp1 Lysmd3 Krt36 Ttc3 Slc25a30 Evi5 Rwdd2a Tpcn2 Treml2 Arhgap32 Gnat1 Ciapin1 Prkcb Timm8b Ptch1 Zfp217 Mblac2 Map3k13 Psme3 Rb1 Tm9sf4 Dolpp1 Dnajc5 Pals1
Tmem170b Elmod2 Foxn4 Ide Serp1 Mtmr12 Ube2e1 Slc25a27 Pdp2 2900026A02Rik Nemp2 Syne2 Arb2a Cybb Fam89a Hapln1 Txn2 E2f3 Slc1a2 Cipc Ndfip2 Top2a Sec61a1 Gjb4 Mlx
Plekhm3 Lyve1 Jade2 Rfx7 ZNF189 Hnrnpab Noto Myo6 Acer3 Tmem198 Itgav Pgap6 Chid1 Bcl2 Stk24 Fgfr3 Unc5a ZNF469 Ppp6c Armcx3 Ca4 Apbb2 Ccng2 Prkar2a Rnf157
Akt2 Wif1 Degs2 Ranbp6 Mmab Mlec Relt Krtap5-4 Lrrc51 Hook3 Pcdha8 Abat Zkscan3 Pde2a Ino80d Rbm3 Usf3 Shmt1 Prkca Zmat3 Gm2a Il33 Uros Klf8 Sh3rf2
Zmym2 Usp6nl Slc25a22 Calb2 Fbxo32 Sox3 Yaf2 Ubl3 C1ORF116 Zfp516 Ttpal Lancl1 Pef1 Btrc Adcyap1r1 Alppl2 Ehd2 Klhl40 Serpina5 Trmt2b Map1lc3b Gatad2b Pcdh17 Rnf187 Fam32a
Kdm3b Il31ra Polr1e Irx5 Ndufc2 Cdc50b Tecpr2 Phf24 E2f7 Rpa1 Vopp1 Msl1 Pdpr Adamts14 Map3k10 Pdxdc1 Ppp1r8 Zbtb7a Isx Dctn5 Pacsin1 Fzd4 Ankrd34c Sntb2 Sp1
Cers3 Rab11fip5 Abcc5 Rela Ccdc88c Rims4 Ldlrad4 Hinfp Phyhipl Cenpb Naga Srprb Taf2 Gna12 Specc1l Slc13a3 Ptpn11 Tmem268 Klhl3 Rsl24d1 Zdhhc8 Trim25 Smim12 Dnajc6 Zbtb39
Slc49a4 Zdhhc9 Cdh13 Ikbip Crebl2 Emcn Ssh2 Arfgef1 Dhrs11 Lrrc32 Ntn1 Mtch2 Tbc1d30 Septin6 Ptprj Gle1 Zc3h7a Sirt3 Aspa Tef Frem2 Chd7 CBWD2 Txndc5 Vgll3
Dcun1d5 Zfyve28 Fmr1 S100pbp Msmo1 Fgf7 Oprd1 Wwtr1 Rpp14 Adcy1 Col19a1 Elk4 Peg3 Kif1c L3mbtl1 Tmed2 Pex12 Arsi Tnfaip3 Grid1 Fbxo40 Xrra1 Kansl3 Rpl22 Elf4
Atp2b4 Cd84 Rbms2 Asb1 Slc31a2 Gigyf1 Prkar2b Olfml2a Slc26a2 Pnn Heyl Irx4 Tyro3 Fam234b Cavin1 Mbd4 Rprd1b Arrdc2 Rhbdd1 Lrrc49 Myo5c Igf2 Dennd1b Aadat Nkx2-3
Ube2j1 Gpatch11 Synm Cd96 Trdn Ajuba Nin Dync1li2 Ubxn10 Il20ra Slit1 Bphl St6galnac4 Mcfd2 Rrm2b Bag1 Lmbrd1 Robo2 Il23a Lmbr1 Bbx Clybl Rell1 Cd300lg Csnk1d
Bahd1 Ccdc50 Nfatc2ip Zdhhc18 Slc5a3 Rnf2 Snrpb Itga4 Cfap44 Adam12 C11ORF95 CXORF57 Napg Vcf1 Dpyd Cul3 Hdac11 Atp7b Gal3st3 Socs3 Mon1b Pcdha6 Samd4 Fbxo10 Akap11
Diras2 Smg1 Carf Ralgapa2 Dnal1 C1qtnf6 Slc12a5 Xrn1 Igfbp5 Ikbkb Aif1l Nkd1 Krtap1-3 Cd59a Ky Nrip3 Trem1 Ranbp10 Pde6g Arhgef12 Fam193b Fndc7 Ndst1 Mix23 Rab31
Shkbp1 Psip1 Parm1 Ribc1 Vps13d Dctn4 Higd2a Nek1 Ppp3cb Eif3j1 Gpr65 Slc6a2 Trp53inp2 Celf5 Cntf Eif4h Engase Pcdha11 Spsb1 Xylt1 Tll2 Slc39a14 Rlim Chl1 Fermt1
Nrxn1 Cdc25a Crppa Ntsr1 Unc119 Ttbk1 Cdc73 Slc16a12 Kcnq1 Ip6k1 Azin1 Csrnp3 Wdhd1 Zcrb1 Krtap5-5 Rbpj Smarcd1 Rfesd Mtmr9 Stc1 Fam120c Fktn Aff1 Thap3 Shpk
Srgap1 CHURC1-FNTB Rnf166 Mylk4 Thumpd3 Zfp287 Msl3 Amer1 Sun1 Ap1s1 Ccser2 Sptbn4 Sh2d5 Txnrd3 Dclk1 Lmln Rnd3 Gldn Nfxl1 Etf1 Kcnj9 Kcnk5 Cgnl1 Amotl1 Arhgap33
Napa Rnf34 Meox1 Barhl2 Amot Slc2a1 Tyw5 Slc9a6 Tpm4 Clasp1 Alkbh6 Oprk1 Spg21 Calu Armc2 Prph2 Lrrtm2 Ptpre Mkrn1 Ptgs2 Col26a1 Elmo1 Inhba Hspa12a Topors
Eeig1 Wtap Hes5 Rnf112 Clcn5 Whrn Apoc2 Efna3 Smad2 Sec14l3 Kif24 Actr2 Zfp12 Gpr26 Ammecr1 Zswim3 Cldn18 Tnks2 Prep Nrk Dgcr8 Sh3tc2 Slc25a44 Zfp148 C7ORF49
Mro Nhlrc3 Kcnk1 Xpnpep3 Clcn4 Btc Galnt1 Tmem181a Dgki Ptges2 Etv1 Ckap2l Cdhr1 Siah3 Enah Zbtb24 Zfp473 Osbpl7 H13 SMIM21 Rgmb Rad51b Ppp1r18 Scaf11 Stk32b
Sntb1 Asb12 Ush1c Parp16 Foxo4 Zdhhc15 Pou2f1 Rin3 Stx12 H2az2 Ahctf1 Jmjd7 Adamts2 Mrtfb Tufm Psmd10 St6gal1 Flvcr1 Tafa4 Rimbp3 Efr3a Fam91a1 Sp5 Itgal Dhrs9
Bpnt2 Ppp1r1a Canx Acsl5 Magi2 Grm1 Med19 Lactb2 Lhx9 Rag1 G3bp2 Pcdha2 Acot1 Susd5 Wdr26 Lpar1 Cdk16 Dido1 Edc3 Zeb1 C16ORF72 C3ORF14 C10ORF55 Ano2 Mfap4
Ski Il1rap Otulin Atg4c Iqsec3 Pds5a Rrn3 Cpd Ube2ql1 Kifap3 Cxcl12 Hmgxb3 Bach2 Mpzl1 Col22a1 Homer3 Fbxl22 Pdcd7 DCANP1 C1ql4 Arpc2 Saxo2 Cd63 Bcl2l13 Klf16
Pex13 Csrnp2 Nudt19 Snph Card14 Spata2l Slc25a17 Cav3 Zbed4 Psmd9 Rassf6 Siglec15 ZNF483 Trim14 Arf1 Pkig Gem Iqgap1 ZNF671 Hspb7 Tada2b Actr10 Arrb1 Mturn Osbpl6
Ptprt Hoxd4 Jag1 Prlr Ing1 Pold3 Slc24a4 Mlst8 Atp2a3 C15ORF53 Gadd45a Stk17b Agpat4 Sec24a Abcd2 Pgr Pdlim5 Ube3d Zfand3 Cbx6 Xbp1 Gipc3 Tll1 Pno1 Sdf4
Prdm15 Abcg4 Acadm Poldip2 Zng1 Arel1 Aasdhppt St8sia1 Syt9 Clic5 Ankrd23 Cyb5r2 Polr1b Lama1 Srpk1 Dcaf4 Bnc2 Prtg Nucks1 Dnajb1 Eif1ax Ssr2 Chd6 Rnf169 Srek1ip1
Zfp14 Eif2s2 Ppp1r27 Trmt61a Irag1 C6ORF223 Epn2 Grap ZNF576 Slc30a4 Sack1h Sf3b3 Pcdha5 Ddit4l Riok2 Mycl Eif2b3 Desi1 Usp37 Ccr9 Pheta2 Kcnj16 Mmgt1 Map3k7cl Fntb
Agk Tubb2b Mdm2 Strn4 Atp2b2 Ubl4a Aldob Prlhr Tmem245 Slc25a4 Srp9 Man2a2 Dexi Cep120 Rfwd3 Tmem120b Tfrc Tmem108 Echdc3 Il6st Pkia Ankrd12 Tmtc3 Pwwp2b Dnaja3
Antxr1 Scml4 Blmh Il17ra Or51e1 S1pr3 RIMBP3B Bicral Helz2 Negr1 Fam124a Sorcs1 Nrip1 Hmgn5
